Kitasatospora setae KM-6054: curated Gene Ontology annotations
Source: UniProt-GOA
Evidence codes: IDA direct assay

terpene synthase activity (molecular function, GO:0010333)
- KSE_00200t ((2Z,6E)-hedycaryol synthase): enables, IDA PMID:24399794
